Organism: Homo sapiens
Source: PanglaoDB
Organ: Heart
Germ layer: Mesoderm

Other markers (3):
GJA5, GJC1, KCNK3

Cell type: His bundle cells
